GO term: regulation of cellular response to osmotic stress
Species: Homo sapiens
Database: Gene Ontology annotations
Description: Any process that modulates the frequency, rate or extent of the cellular response to osmotic stress.
Identifier: GO:0106049
Parent terms: is a regulation of response to osmotic stress; is a regulation of cellular response to stress
Regulates: regulates cellular response to osmotic stress
Child terms with annotated genes: regulation of cellular hyperosmotic salinity response (4); regulation of intrinsic apoptotic signaling pathway in response to osmotic stress (4)
Aspect: biological process
Evidence codes: IMP mutant phenotype

Genes annotated directly (1):
- CLN3 (CLN3 lysosomal/endosomal transmembrane protein, battenin): involved in, IMP PMID:23840424

Further genes annotated to more specific terms (8):
- EPO (erythropoietin)
- PTGS2 (prostaglandin-endoperoxide synthase 2)
- ARHGEF2 (Rho/Rac guanine nucleotide exchange factor 2)
- MICU1 (mitochondrial calcium uptake 1)
- YBX3 (Y-box binding protein 3)
- SLC25A23 (solute carrier family 25 member 23)
- LETM1 (leucine zipper and EF-hand containing transmembrane protein 1)
- EFHD1 (EF-hand domain family member D1)
